translation
Homo sapiens, miEAA, miRPathDB GO Biological process mature

microRNAs (57):
- hsa-let-7a-5p
- hsa-let-7b-5p
- hsa-miR-100-5p
- hsa-miR-107
- hsa-miR-1180-3p
- hsa-miR-125a-5p
- hsa-miR-125b-5p
- hsa-miR-1296-5p
- hsa-miR-149-5p
- hsa-miR-155-5p
- hsa-miR-16-5p
- hsa-miR-17-3p
- hsa-miR-17-5p
- hsa-miR-182-5p
- hsa-miR-186-5p
- hsa-miR-18a-3p
- hsa-miR-193b-3p
- hsa-miR-196b-5p
- hsa-miR-218-5p
- hsa-miR-221-3p
- hsa-miR-222-3p
- hsa-miR-25-3p
- hsa-miR-26a-5p
- hsa-miR-27a-3p
- hsa-miR-27b-3p
- hsa-miR-29a-3p
- hsa-miR-30a-5p
- hsa-miR-320c
- hsa-miR-324-3p
- hsa-miR-324-5p
- hsa-miR-331-3p
- hsa-miR-34a-5p
- hsa-miR-3678-5p
- hsa-miR-378a-3p
- hsa-miR-423-3p
- hsa-miR-423-5p
- hsa-miR-4464
- hsa-miR-451a
- hsa-miR-4748
- hsa-miR-484
- hsa-miR-505-5p
- hsa-miR-518c-3p
- hsa-miR-518d-3p
- hsa-miR-615-3p
- hsa-miR-625-3p
- hsa-miR-652-3p
- hsa-miR-6716-3p
- hsa-miR-6740-5p
- hsa-miR-6782-3p
- hsa-miR-7159-5p
- hsa-miR-744-5p
- hsa-miR-877-3p
- hsa-miR-877-5p
- hsa-miR-92a-3p
- hsa-miR-92b-3p
- hsa-miR-93-3p
- hsa-miR-99a-5p
